Boomerang dysplasia
Homo sapiens, Orphanet rare diseases and associated genes

Boomerang dysplasia (BD) is a rare lethal skeletal dysplasia characterized by severe short-limbed dwarfism, dislocated joints, club feet, distinctive facies and diagnostic x-ray findings of underossified and dysplastic long tubular bones, with a boomerang-like bowing.

Identifier: ORPHA:1263
Parent terms: is a Primary bone dysplasia with multiple joint dislocations; is a Filamin-related bone disorder

Associated genes (1):
- FLNB (filamin B): disease-causing germline mutation(s), PMID:20301736 PMID:15994868
